microRNA set: regulation of synaptic vesicle exocytosis (GO:2000300)
Species: Mus musculus
Database: miEAA, GO Annotations indirect mature

microRNAs (128):
- mmu-miR-302d-3p
- mmu-miR-466m-3p
- mmu-miR-495-3p
- mmu-miR-26a-5p
- mmu-miR-3064-5p
- mmu-miR-466l-5p
- mmu-miR-369-3p
- mmu-miR-340-5p
- mmu-miR-105
- mmu-miR-362-3p
- mmu-miR-363-5p
- mmu-miR-3087-3p
- mmu-miR-494-3p
- mmu-miR-669m-3p
- mmu-miR-1192
- mmu-miR-706
- mmu-miR-3086-3p
- mmu-miR-15a-5p
- mmu-miR-743a-3p
- mmu-miR-665-3p
- mmu-miR-181a-5p
- mmu-miR-10a-5p
- mmu-miR-466i-3p
- mmu-miR-541-5p
- mmu-miR-1199-5p
- mmu-miR-804
- mmu-miR-339-5p
- mmu-miR-329-3p
- mmu-miR-466n-5p
- mmu-miR-129-1-3p
- mmu-miR-741-3p
- mmu-miR-669h-3p
- mmu-miR-24-3p
- mmu-miR-3065-5p
- mmu-miR-9-5p
- mmu-miR-302b-3p
- mmu-miR-1b-5p
- mmu-miR-150-5p
- mmu-miR-5119
- mmu-miR-297a-5p
- mmu-miR-882
- mmu-miR-1195
- mmu-miR-5134-5p
- mmu-miR-3470a
- mmu-miR-675-3p
- mmu-miR-294-3p
- mmu-miR-295-3p
- mmu-miR-669i
- mmu-miR-34b-3p
- mmu-miR-3085-3p
- mmu-miR-466d-3p
- mmu-miR-3089-5p
- mmu-miR-3074-2-3p
- mmu-miR-466n-3p
- mmu-miR-425-5p
- mmu-miR-466o-3p
- mmu-miR-362-5p
- mmu-miR-124-3p
- mmu-miR-669m-5p
- mmu-miR-223-3p
- mmu-miR-320-3p
- mmu-miR-448-3p
- mmu-miR-301b-3p
- mmu-miR-34b-5p
- mmu-miR-19b-3p
- mmu-miR-669f-3p
- mmu-miR-466p-3p
- mmu-miR-410-3p
- mmu-miR-466k
- mmu-miR-466i-5p
- mmu-miR-451a
- mmu-miR-7a-1-3p
- mmu-miR-194-5p
- mmu-miR-5127
- mmu-miR-7a-2-3p
- mmu-miR-203-3p
- mmu-miR-30e-5p
- mmu-miR-669k-3p
- mmu-miR-7b-5p
- mmu-miR-34a-5p
- mmu-miR-466m-5p
- mmu-miR-758-3p
- mmu-miR-344e-3p
- mmu-miR-3473a
- mmu-miR-297b-3p
- mmu-miR-3069-5p
- mmu-miR-5135
- mmu-miR-205-5p
- mmu-miR-190a-5p
- mmu-miR-467g
- mmu-miR-324-3p
- mmu-miR-291a-3p
- mmu-miR-1933-3p
- mmu-miR-511-3p
- mmu-miR-10b-5p
- mmu-miR-466a-3p
- mmu-miR-290a-5p
- mmu-miR-185-5p
- mmu-miR-292a-5p
- mmu-miR-344d-3p
- mmu-miR-876-5p
- mmu-miR-298-5p
- mmu-miR-466h-5p
- mmu-miR-703
- mmu-miR-129-5p
- mmu-miR-136-5p
- mmu-miR-466d-5p
- mmu-miR-3110-5p
- mmu-miR-712-5p
- mmu-miR-669j
- mmu-miR-374b-5p
- mmu-miR-466j
- mmu-miR-466b-3p
- mmu-miR-466f-3p
- mmu-miR-466c-3p
- mmu-miR-17-5p
- mmu-miR-149-5p
- mmu-miR-692
- mmu-miR-878-5p
- mmu-miR-709
- mmu-miR-302a-3p
- mmu-miR-5125
- mmu-miR-743b-3p
- mmu-miR-881-3p
- mmu-miR-129-2-3p
- mmu-let-7b-5p
- mmu-miR-466e-3p
- mmu-miR-467f
